# establishment of planar polarity (GO:0001736)

Organism: Mus musculus
Source: miEAA, GO Annotations indirect mature

microRNAs (67):
- mmu-miR-344d-3p
- mmu-miR-448-3p
- mmu-miR-742-3p
- mmu-miR-3061-3p
- mmu-miR-324-3p
- mmu-miR-19b-3p
- mmu-miR-181a-5p
- mmu-miR-466a-3p
- mmu-miR-466f-3p
- mmu-miR-466d-3p
- mmu-miR-470-5p
- mmu-miR-9-5p
- mmu-miR-1930-5p
- mmu-miR-1958
- mmu-miR-3089-5p
- mmu-miR-1195
- mmu-miR-136-5p
- mmu-miR-26a-5p
- mmu-miR-409-3p
- mmu-miR-466b-3p
- mmu-miR-7b-5p
- mmu-miR-467g
- mmu-miR-329-3p
- mmu-miR-370-3p
- mmu-miR-203-3p
- mmu-miR-466e-3p
- mmu-miR-3059-5p
- mmu-miR-20a-5p
- mmu-miR-153-3p
- mmu-miR-1192
- mmu-miR-466q
- mmu-miR-686
- mmu-miR-495-3p
- mmu-miR-337-3p
- mmu-miR-223-3p
- mmu-miR-425-5p
- mmu-miR-694
- mmu-miR-34b-5p
- mmu-miR-186-5p
- mmu-miR-194-5p
- mmu-miR-467f
- mmu-miR-3065-5p
- mmu-miR-297b-3p
- mmu-miR-124-3p
- mmu-miR-1950
- mmu-miR-691
- mmu-miR-376c-3p
- mmu-miR-297a-5p
- mmu-miR-146a-5p
- mmu-miR-466c-3p
- mmu-miR-466p-3p
- mmu-miR-340-5p
- mmu-miR-1948-3p
- mmu-miR-92a-3p
- mmu-miR-344e-3p
- mmu-miR-362-3p
- mmu-miR-669m-3p
- mmu-miR-323-3p
- mmu-miR-669j
- mmu-miR-669f-3p
- mmu-miR-410-3p
- mmu-miR-466n-3p
- mmu-miR-301b-3p
- mmu-miR-448-5p
- mmu-miR-669i
- mmu-miR-669c-3p
- mmu-miR-1191a
